Organism: Homo sapiens
Source: ChEA3 tissue library, osteoblast
Content: genes co-expressed with the factor in samples of this tissue

Co-expressed genes (300):
GEMIN2, CEBPZ, NOP58, SLC25A33, SET, PSMA3, TIPIN, CWF19L2, CBX3, NAE1, SSBP1, MAGOHB, GGCT, EEF1E1, SNRPD1, HSPA14, GCSH, EIF3M, EEF1AKMT2, GPN3, BCAS2, NT5C3A, MRPL42, CMC2, COX11,
CYCS, CCNC, PAK1IP1, CEP83, RNF138, TEX30, SUB1, SNRPE, DNAJC2, PSMD14, RPL7, IMMP1L, HAT1, POLR3K, CACYBP, RP11-572P18.1, MRPL47, MRPS18C, TMEM126A, LSM5, ENY2, RRP15, RNASEH2B, PSMA4, MRPL50,
TXNDC9, ACP1, COX16, PHF14, ZNF100, BCCIP, C9orf40, METAP2, RFC4, GTF2F2, YEATS4, C8orf88, DUSP12, SUMO1, UTP11, MRPL13, TMA16, MED6, RPS23, HES6, SLC25A53, NDUFA6, RPS27A, SNRPB2, SLC22A6,
SNRPF, CCDC138, RPL22L1, EXOSC3, QRSL1, RPS24, ASF1A, SLIRP, CNBP, GTF2A2, MRPS17, MAIP1, MND1, RPS12, MRPS28, LRR1, GAGE12E, CGAS, HSPE1, VTA1, APOO, STRBP, GMNN, ZC3H15, HAUS6,
PSMC1, CENPA, TPRKB, NDUFAF6, VCF2, SVIP, NDUFB6, SNRPA1, LLPH, HMGB3, MEIOC, PSMG3, GNG10, CENPW, SREK1IP1, RAD51C, NOL7, DEK, PDCD2, CCDC152, COX6C, SEM1, COQ3, MNAT1, NDUFAF5,
PCLAF, MCMDC2, FOXA2, CENPQ, EMC3-AS1, LYSMD2, CENPN, CMSS1, UBE2T, RPP30, SRP9, RBIS, PRELID3B, NUP35, RP11-673C5.1, SDHAF3, ZNF3, UCHL5, FDXACB1, SKA2, ATP5PO, ZNF695, SUV39H2, CDC123, NDUFS4,
SELENOK, MCTS1, LIAS, ITGAE, CCDC167, MRPL1, CREM, FAM204A, TMSB15B, SNF8, NUDCD2, AK6, GPATCH4, KGD4, SETD9, CISD2, RBM34, CCDC59, ANAPC10, OIP5, PAIP2B, CEACAM8, FSD2, SMIM19, ECEL1P1,
PRAMEF7, POLR2J, TRMT10C, CDKN3, DBIL5P, EAF2, CISD1, CCDC34, RND1, ADK, RBX1, ZCCHC10, DCLRE1C, MIIP, POLR2K, ANP32E, SF3B6, ELOC, NUDT1, EFCAB11, RP9, RP11-380D15.2, TIMM9, NDUFS5, PSMB1,
MRPL40, POMP, CSKMT, BTBD17, HAUS1, MAGOH, RTRAF, COXFA4, RUMY1, DMC1, NDUFAF4, BOLA3, TUBA3C, FAM133B, GON7, CCR2, FUNDC1, AC093826.1, RAB13, SNRPG, PDCD5, HHATL, RPL26, SS18L2, NSMCE4A,
RWDD1, PSMC3IP, PXMP2, PLGRKT, NDUFAB1, MIX23, TATDN1, LRRC75A, RPS15A, CENPS, MGAM2, RPS19BP1, IGDCC3, ANP32A, HMGN5, RBM17, NSMCE2, METTL5, POLB, PCNPP2, PAX2, CENPH, DBI, PSMD7, SUMO2,
OR5BD1P, KRT8P7, FBXO48, LSM8, RPL26L1, RPL39, AC092933.4, CWC27, ITGB3BP, CHCHD3, COX7B, WDR74, TMSB15A, MLF1, HMGB1P17, PRR34, INO80C, SCLT1, CFAP45, MRPL18, LSM3, PCMT1, DDX46, ATP5F1E, PSMA2,
ATG5, ANKRD18B, SMIM10L1, PSMG2, QTRT2, CHCHD4, CHAC2, OARD1, ATG3, POLR2G, MRPS33, UBE2E1, MOCS2, ACSL6, EID2B, SMIM30, RPL22, MRPL35, TIMM10, TOMM5, MNS1, MTHFD2L, SMDT1, HMGB1, SNRPD3

Transcription factor: PCGF6 (polycomb group ring finger 6)
